GO term: cellular response to gonadotropin stimulus
Species: Rattus norvegicus
Database: Gene Ontology annotations
Description: Any process that results in a change in state or activity of a cell (in terms of movement, secretion, enzyme production, gene expression, etc.) as a result of a gonadotropin stimulus.
Identifier: GO:0071371
Synonyms: cellular response to gonadotrophin stimulus
Parent terms: is a cellular response to hormone stimulus; is a response to gonadotropin
Child terms with annotated genes: cellular response to human chorionic gonadotropin stimulus (2); cellular response to follicle-stimulating hormone stimulus (33); cellular response to luteinizing hormone stimulus (10)
Aspect: biological process
Evidence codes: IEP expression pattern; ISO sequence orthology; ISS sequence or structural similarity

Genes annotated directly (16):
- Cyp11a1 (cytochrome P450, family 11, subfamily a, polypeptide 1): involved in, IEP PMID:9397943
- Cyp17a1 (cytochrome P450, family 17, subfamily a, polypeptide 1): involved in, IEP PMID:20963569
- Cyp19a1 (cytochrome P450, family 19, subfamily a, polypeptide 1): involved in, IEP PMID:16569475
- Egr1 (early growth response 1): involved in, IEP PMID:12021067
- Gata4 (GATA binding protein 4): acts upstream of or within, ISO
- Gata6 (GATA binding protein 6): acts upstream of or within, ISO
- Hsd17b3 (hydroxysteroid (17-beta) dehydrogenase 3): involved in, IEP PMID:20963569
- Hsd3b1 (hydroxy-delta-5-steroid dehydrogenase, 3 beta- and steroid delta-isomerase 1): involved in, IEP PMID:8142315
- Lhcgr (luteinizing hormone/choriogonadotropin receptor): involved in, ISO
- Nsmf (NMDA receptor synaptonuclear signaling and neuronal migration factor): involved in, ISS; ISO
- Pax8 (paired box 8): involved in, ISO
- Pgr (progesterone receptor): involved in, IEP PMID:8344215
- Por (cytochrome p450 oxidoreductase): involved in, IEP PMID:19077323
- Slc5a5 (solute carrier family 5 member 5): involved in, ISO
- Star (steroidogenic acute regulatory protein): involved in, IEP PMID:11172811
- Wt1 (WT1 transcription factor): involved in, ISS; ISO

Further genes annotated to more specific terms (28):
Id2, Ppargc1a, Hmgcs1, Bard1, Efna5, Pde4d, Cyp1b1, Notch1, Gata1, Ppp2ca, Epha5, Inhba, Ednra, Epha8, Ar, Serpine1, Ccnd2, Gclm, Epha3, Fshr, Top1, Ccna2, Akr1c3, Edn1, Plat,
Tf, Gclc, Pawr
